Haemophilus influenzae DNA gyrase A (Hae-influ gyrA)
Therapeutic Target Database, clinical trial target

Gene: Hae-influ gyrA
Synonyms: GyrA; DNA gyrase subunit A of Haemophilus influenzae
Class: ATP-hydrolyzing DNA topoisomerase
EC number: EC 5.6.2.3
Function: DNA gyrasenegatively supercoils closed circular double- stranded DNA in an ATP-dependent manner and also catalyzes the interconversion of other topological isomers of double-stranded DNA rings, including catenanes and knotted rings.

Drugs by highest clinical status
Phase 3: Cetraxal Otic (modulator)
Investigative: ACH-702 (inhibitor)
